Organism: Macaca mulatta
Source: Gene Ontology annotations
Aspect: biological process
Evidence codes: IBA biological aspect of ancestor; IEA electronic annotation; ISS sequence or structural similarity

Genes annotated directly (2):
- MYC (MYC proto-oncogene, bHLH transcription factor): involved in, IEA; ISS
- SOX9 (SRY-box transcription factor 9): involved in, IEA; ISS

Genes annotated directly: involved in, IEA (164):
PRDM6, G7N316, ZBTB7A, MTA3, SETDB1, PAXIP1, SMARCAD1, MCRS1, CITED1, SETMAR, HDAC1, USP22, SMARCA5, HDAC4, SETD1A, RIOX1, PCGF1, ING3, KMT2B, RAD23B, ERCC6, SMARCD1, NSD3, NUDT5, SMYD1,
ZBTB1, BAZ1A, SETDB2, SIRT4, KAT5, SETBP1, PHC1, NXPE3, RSBN1, SMARCA4, HDAC6, RPS6KA4, DMAP1, PRKCB, PRMT5, VRK1, COPRS, CHD1, GATAD1, KDM3A, UBE2A, HDAC9, SUDS3, EHMT1, KDM3B,
RUVBL2, INO80D, SIRT6, CECR2, RPS6KA5, JMJD1C, LRRC27, RSF1, PIH1D1, TAF1, HDAC5, SMARCD2, HDAC2, HDAC7, C4H6orf89, YY1, SIRT5, PRDM16, NR5A2, HDAC8, NAA60, HR, NSD2, RNF20, TET1,
PAX6, KMT5C, CREBBP, SMARCA2, INO80B, ZNHIT1, DCAF1, POLE3, RBBP7, NFRKB, SUV39H2, ZNF274, MINDY2, KMT2D, ARID1A, HDAC11, SFPQ, UTY, MINDY1, PRDM9, CDK1, KDM8, MORC2, MBD3, GTF3C4,
TBR1, KDM6B, KMT5B, EHMT2, FBL, FOXA1, NAA40, EZH1, SMARCE1, SMARCA1, KDM1A, EP300, RIOX2, BCOR, KMT2C, SIRT2, HDAC3, ARID1B, PCGF6, PAK1, SETD1B, HASPIN, MTA1, MSL2, COMMD3,
PER1, NSD1, SIRT1, EZH2, SMYD2, PRDM2, NIPBL, KAT8, TFPT, SETD2, TOP1, ASH1L, JMJD6, HDAC10, PHF10, SMARCC2, MIER1, SETD7, SMYD3, PWWP2A, RAD23A, BPTF, RING1, WAC, SIRT3,
MTA2, USP16, KDM6A, FBLL1, TAF1L, MBD2, RNF2, IWS1, SMARCC1, SUV39H1, PRKCA, UCHL5, PCGF2, SMARCD3

Genes annotated directly: involved in, IBA (48):
BRD3, A0A5F7ZXV8, HCFC1, A0A5F8A4L4, HMGB4, BRPF3, BRD2, PHF2, HDGF, ACTR6, F7DC82, KDM4D, PSIP1, CHD7, BRDT, HCFC2, BRD1, DEK, PRMT3, NPM3, PRMT9, A0A1D5RB22, HMGB2, YEATS2, A0A5F7ZSP5,
CFDP1, CARM1, JARID2, BRD4, VPS72, NPM1, TADA2B, MLLT6, PADI2, JADE1, F6W2A6, HDGFL2, HMGB1, LOC709083, A0A1D5QI20, PHF14, RBBP4, A0A1D5QKR8, JADE2, LOC697938, JADE3, TADA2A, CHD6

Genes annotated directly: involved in, IEA; IBA (27):
- ACTL6A (actin like 6A)
- BAZ1B (bromodomain adjacent to zinc finger domain 1B)
- CHD1L (chromodomain helicase DNA binding protein 1 like)
- CHD4 (chromodomain helicase DNA binding protein 4)
- CHD5 (chromodomain helicase DNA binding protein 5)
- CHD8 (chromodomain helicase DNA binding protein 8)
- CHTOP
- GATAD2A (GATA zinc finger domain containing 2A)
- HIRA (histone cell cycle regulator)
- INO80 (INO80 complex ATPase subunit)
- KAT2A (lysine acetyltransferase 2A)
- KAT2B (lysine acetyltransferase 2B)
- KDM2A (lysine demethylase 2A)
- KDM2B (lysine demethylase 2B)
- KDM4C (lysine demethylase 4C)
- KDM5A (lysine demethylase 5A)
- KDM5B (lysine demethylase 5B)
- KDM5C (lysine demethylase 5C)
- KDM5D (lysine demethylase 5D)
- PRMT1 (protein arginine methyltransferase 1)
- PRMT2 (protein arginine methyltransferase 2)
- PRMT7 (protein arginine methyltransferase 7)
- PRMT8 (protein arginine methyltransferase 8)
- SATB1 (SATB homeobox 1)
- SETD4 (SET domain containing 4)
- SMARCB1
- SRCAP (Snf2 related CREBBP activator protein)

Genes annotated directly: involved in, IBA; IEA (23):
INO80E, RUVBL1, BRPF1, ARID2, KDM4A, ACTR5, PBRM1, MSL1, INO80C, ZNF827, CHRAC1, PADI4, TNP1, ACTL6B, CHD3, ATRX, PHF8, GATAD2B, KDM7A, KDM4B, MYSM1, SATB2, PRMT6

Further genes annotated to more specific terms (236):
A0A1D5R8H9, A0A1D5RGZ7, A0A5F7ZRK6, A0A5F8AB41, A0A5F8ART4, AICDA, ALKBH1, ALKBH4, APEX1, APLF, APOBEC2, ARB2A, ARID5B, ASF1A, ASF1B, ASH2L, ATAD2, ATAD2B, ATF2, ATF7IP, BABAM1, BAHD1, BAP1, BAZ2A, BAZ2B,
BEND3, BRCC3, BRD7, C19H19orf84, CBX1, CBX3, CBX5, CDK9, CDYL, CENPV, CGGBP1, CHAF1A, CHAF1B, CHD2, COX14, CREBZF, CTCF, CTCFL, CTPS1, DDB1, DDX21, DDX23, DNAJC9, DNMT1, DNMT3A,
DNMT3L, DOT1L, DPPA3, DPY30, DTX3L, EED, EGR1, EPOP, EZHIP, F6PS34, F7C6W4, F7FNY0, FAM47E, FKBP6, G2E3, GABRB3, GLMN, GLYR1, GPX1, GRWD1, H1-0, H1-1, H1-10, H1-2, H1-3,
H1-4, H1-5, H1-6, H1-8, H2AB3, H2AC1, H2AC12, H2AC13, H2AC14, H2AC16, H2AC20, H2AC21, H2AC6, H2AC8, H2AJ, H2AX, H2AZ2, H2BC1, H3-4, HAT1, HELLS, HEMK2, HMGA2, HNRNPK, HNRNPU,
HP1BP3, HPF1, IFI16, KAT6A, KAT6B, KAT7, KDM1B, KMT2A, KMT2E, KMT5A, LBR, LHX2, LMNA, LMNB1, LMNB2, LOC115945174, LOC115945175, LOC115945177, LOC695847, LOC705273, LOC706480, LOC713490, LRIF1, MACROH2A1, MACROH2A2,
MAEL, MBD1, MBD3L1, MCM3AP, MECP2, MEN1, METTL23, METTL3, MPHOSPH8, MPO, MRE11, MTF2, MYOCD, NAP1L1, NAP1L2, NAP1L3, NAP1L4, NAP1L5, NBN, NFAT5, NOC2L, NRDE2, OGG1, PARP2, PCGF3,
PCGF5, PCID2, PCNA, PHB1, PHF1, PHF19, PIWIL1, PIWIL2, PPHLN1, PPM1D, PRIMPOL, RAD50, RAD54L2, RB1, RBBP5, RBM15, RBM15B, RIF1, RLIM, RNF168, RRP8, SAMD7, SART3, SDR16C5, SET,
SGF29, SHPRH, SIN3A, SIRT7, SMCHD1, SMYD5, SPEN, SPHK2, SPI1, SPOCD1, SPTY2D1, SRPK2, SSRP1, STPG4, SUPT16H, SUPT4H1, SUPT6H, SUZ12, TASOR, TASOR2, TDG, TDRD1, TDRD3, TDRD5, TDRD9,
TET2, TET3, TFAP2C, TNRC18, TP53, TRIM28, TRIM37, TRMT112, TRRAP, TSPY2, TSPY3, TSPYL1, TSPYL2, TSPYL4, TSPYL5, TSPYL6, UBR2, UBR5, UHRF1, UHRF2, UIMC1, USP15, USP3, USP51, USP7,
WBP2, WDR5, YTHDC1, ZDBF2, ZFP57, ZMYND11, ZNF304, ZNF335, ZNF445, ZNF512, ZNFX1

GO term: chromatin remodeling
A dynamic process of chromatin reorganization resulting in changes to chromatin structure. These changes allow DNA metabolic processes such as transcriptional regulation, DNA recombination, DNA repair, and DNA replication.
Identifier: GO:0006338
Synonyms: chromatin modeling; chromatin modelling; chromatin remodelling
Parent terms: is a chromatin organization
Child terms with annotated genes: nucleosome organization (66); epigenetic regulation of gene expression (213); R-loop processing (10); transcription elongation-coupled chromatin remodeling (16); DNA repair-dependent chromatin remodeling (22)
